Organism: Homo sapiens
Source: Human Phenotype Ontology gene annotations

Genes with this phenotype in their diseases (4):
- ATL1 (atlastin GTPase 1): Hereditary sensory and autonomic neuropathy type 1 (ORPHA:36386, very frequent)
- ATL3 (atlastin GTPase 3): Hereditary sensory and autonomic neuropathy type 1 (ORPHA:36386, very frequent)
- SPTLC1 (serine palmitoyltransferase long chain base subunit 1): Hereditary sensory and autonomic neuropathy type 1 (ORPHA:36386, very frequent)
- SPTLC2 (serine palmitoyltransferase long chain base subunit 2): Hereditary sensory and autonomic neuropathy type 1 (ORPHA:36386, very frequent)

Phenotype: Impaired ability to dress oneself
This applies to an individual who needs help with dressing or needs to be completely dressed.
Identifier: HP:0031060
Parent terms: is a Impairment of activities of daily living
